Organism: Homo sapiens
Source: HGNC gene groups

MAP kinase (11):
DUSP4, DUSP16, DUSP9, DUSP8, DUSP10, DUSP5, STYXL1, DUSP7, DUSP6, DUSP1, DUSP2

Atypical (19):
DUSP11, DUSP12, DUSP13A, DUSP13B, DUSP14, DUSP15, DUSP18, DUSP19, DUSP21, DUSP22, DUSP23, DUSP26, DUSP28, DUSP29, DUSP3, EPM2A, PTPMT1, RNGTT, STYX

Slingshot protein (3):
- SSH1 (slingshot protein phosphatase 1)
- SSH2 (slingshot protein phosphatase 2)
- SSH3 (slingshot protein phosphatase 3)

Protein tyrosine phosphatase 4A family (3):
PTP4A1 PTP4A2 PTP4A3

CDC14 (4):
- CDC14A (cell division cycle 14A)
- CDC14B (cell division cycle 14B)
- CDKN3 (cyclin dependent kinase inhibitor 3)
- PTPDC1 (protein tyrosine phosphatase domain containing 1)

PTEN protein (5):
- PTEN (phosphatase and tensin homolog)
- TNS1 (tensin 1)
- TNS2 (tensin 2)
- TPTE (transmembrane phosphatase with tensin homology)
- TPTE2 (transmembrane phosphoinositide 3-phosphatase and tensin homolog 2)

Gene group: Dual specificity phosphatases (DUSP)
Dual-specificity phosphatase is a form of phosphatase that can act upon tyrosine or serine / threonine residues.   All [DUSPs] share a similar catalytic mechanism, by which a conserved cysteine residue forms a covalent intermediate with the phosphate group to be eliminated. The residues surrounding their calatytic core obey a rather strict consensus: His-Cys-x-x-x-x-x-Arg-Ser. The serine side chain and an additional conserved aspartate play a central role in the elimination of the Cys-linked intermediate, thus completing their enzymatic cycle. The main difference between tyrosine-specific phosphatases and dual-specificity phosphatases lies in the width of the latter enzymes' catalytic pocket: thus they can accommodate phosphorylated serine or threonine side chains as well as phosphorylated tyrosines.
Identifier: HGNC group 711
Parent terms: subgroup of Class I classical Cys-based phosphatases
Child terms with annotated genes: MAP kinase phosphatases (11); Atypical dual specificity phosphatases (19); Slingshot protein phosphatases (SSH) (3); Protein tyrosine phosphatase 4A family (PTP4A) (3); CDC14 phosphatases (4); PTEN protein phosphatases (5)
